Set: GOBP_PREPULSE_INHIBITION
Species: Homo sapiens
Database: MSigDB 2026.2.Hs, GO biological process
Description: prepulse inhibition
Exact source: GO:0060134

Members (8):
ADORA2A, BACE1, CNTNAP2, CTNNA2, DRD2, DRD3, GRID2, PTEN
